Organism: Homo sapiens
Source: Rat Genome Database disease ontology annotations
Evidence codes: IAGP association of genotype and phenotype

Genes annotated directly (1):
- AFG3L2 (AFG3 like matrix AAA peptidase subunit 2): IAGP from ClinVar; IAGP from OMIM; IAGP from ClinVar PMID:22022284; 2 more

Disease: spastic ataxia 5
A spastic ataxia that is characterized by early onset of cerebellar ataxia, spasticity, oculomotor apraxia, dystonia and myoclonic epilepsy, has material basis in homozygous mutation in the AFG3L2 gene on chromosome 18p11.
Identifier: DOID:0050944
Synonyms: early-onset spastic ataxia-myoclonic epilepsy-neuropathy syndrome; spastic ataxia 5, autosomal recessive; SPAX5
Parent terms: is a autosomal recessive disease; is a spastic ataxia
